Structure: larval ipc-1 neuron
Species: Drosophila melanogaster
Database: Alliance of Genome Resources curated wild-type expression
Description: Ion transport peptide (ITP)-expressing neuron of the larval pars lateralis. Its axon projects to the ring gland and has peptide release sites in the corpus cardiacum and aorta (Dircksen et al., 2008; Huckesfeld et al., 2021). There is some heterogeneity among this population; some cells may cross the midline and some may have release sites in the corpus allatum or prothoracic gland (Dircksen et al., 2008). Dendrites extend ventrally, close to the midline, reaching the subesophageal zone (Dircksen et al., 2008; Huckesfeld et al., 2021). They express the neuropeptide Leucokinin and this can be detected in the corpus cardiacum terminals, although it is less apparent in the soma (de Haro et al., 2010).
Identifier: FBbt:00047844
Synonyms: CC-LP 1; larval ALK neuron; larval anterior leucokinin neuron; larval corpus cardiacum innervating neurosecretory neuron of the lateral protocerebrum 1; larval ITP-ir protocerebral neuron 1; larval l-NSC ITP
Parent terms: is a embryonic/larval corpus cardiacum innervating neuron; is a ipc-1 neuron; is a larval descending neuron to SEZ; is a larval Leucokinin neuron of the central nervous system; is a larval neurosecretory cell of pars lateralis

Genes expressed here (4):
- ITP (Ion transport peptide): (larval stage, immunohistochemistry) PMID:29043393; (wandering third instar larval stage, in situ reporter) PMID:34085637; 1 more
- Lk (Leucokinin): (larval stage, in situ reporter) PMID:29043393; (third instar larval stage, in situ reporter) PMID:30457986
- Lkr (Leucokinin receptor): (third instar larval stage, in situ reporter) PMID:30457986
- sqz (squeeze): (larval stage, in situ reporter) PMID:17442544
